Organism: Homo sapiens
Source: Harmonizome dataset DisGeNET Gene-Phenotype Associations
Set type: phenotype
Association: gene-phenotype associations curated from genetic association studies
Measurement: genetic association by data aggregation from genome-wide association and other genetic association studies

Genes (19):
- CACNA1A (calcium voltage-gated channel subunit alpha1 A)
- CLCN1 (chloride voltage-gated channel 1)
- CNBP (CCHC-type zinc finger nucleic acid binding protein)
- DMPK (DM1 protein kinase)
- EMD (emerin)
- FHL1 (four and a half LIM domains 1)
- HINT1 (histidine triad nucleotide binding protein 1)
- HSPG2 (heparan sulfate proteoglycan 2)
- KCNA1 (potassium voltage-gated channel subfamily A member 1)
- LIFR (LIF receptor subunit alpha)
- LMNA (lamin A/C)
- MBNL1 (muscleblind like splicing regulator 1)
- PFKM (phosphofructokinase, muscle)
- SCN4A (sodium voltage-gated channel alpha subunit 4)
- SLC2A1 (solute carrier family 2 member 1)
- SYNE1 (spectrin repeat containing nuclear envelope protein 1)
- SYNE2 (spectrin repeat containing nuclear envelope protein 2)
- TMEM43 (transmembrane protein 43)
- VMA21 (vacuolar ATPase assembly factor VMA21)

Set: Myotonia
An involuntary and painless delay in the relaxation of skeletal muscle following contraction or electrical stimulation. (Human Phenotype Ontology, HP_0002486)
Link: https://www.disgenet.org/browser/0/1/0/C0553604
